Organism: Homo sapiens
Source: miEAA, GO Annotations mature

microRNAs (3):
hsa-miR-25-3p, hsa-miR-214-5p, hsa-miR-214-3p

microRNA set: negative regulation of cardiac muscle hypertrophy in response to stress (GO:1903243)
